Organism: Homo sapiens
Source: DoRothEA, low-confidence levels D and E
Confidence scale: A (highest, curated) to E (lowest, predicted from motifs or co-expression)

Confidence E, positive mode of regulation (228):
CLK4, ERI2, NEK3, FANCL, ZNF518A, NAIP, LEAP2, RPP30, NDUFAF5, MRPL46, METTL15, ELMOD2, CRYGS, NAA40, SAXO6, SLC18B1, ABCB10, FPGT, VPS45, C4orf33, FAM76A, SLC25A14, BIVM, PHF11, ABHD10,
MTBP, THEM4, PMS1, ETFBKMT, ZNF624, LYRM7, COPS7B, TACO1, OSGEPL1, SETD4, C17orf75, C4orf46, CIBAR1, CAAP1, ABHD18, TRMT13, HYKK, NDUFAF6, SCRN2, UBA3, MTX3, GOLGA1, PPIL3, PARP2, ZFP69,
SIRT3, SLC2A11, DNAJC28, PPWD1, TMEM168, RFXAP, GSTK1, MTFR1L, MITD1, UQCC6, C1orf174, ATG4C, TMEM143, CEP44, COA5, CCDC180, IFT27, NDUFB5, MAPDA, SYNJ2BP, C11orf71, FASTKD1, FIGNL1, DFFB, HMGN3,
COMMD3, ZNF519, MRPL35, RWDD3, ARHGAP12, MRPS25, TDRD3, LIAS, EEF1AKMT2, MTERF1, ZNF30, ZNF443, NUDT6, CCDC125, FAHD2A, HLTF, COQ9, IMMP1L, PWWP2A, POC5, PGBD1, CTPS2, IL11RA, ZNF224, TRAPPC13,
ZNF18, EXOG, NSL1, CNEP1R1, DIRC3, UQCC1, ANKMY2, ACAD10, ZSCAN9, YAE1, LIPT1, MMACHC, MRPS31, RMDN1, SDHAF3, DUS4L, CBR4, ZNF566, DPY19L4, GLT8D1, RBM45, UROS, CMTR2, PIP4K2B, TEFM,
DCAF17, SH2B1, TMEM223, ALG6, PCBD2, PARP3, MTF2, NUDT13, RBM26, SLC35B3, EXTL2, DTWD2, SETDB2, MIX23, COQ6, SLF1, ETAA1, NFYC, IFT80, ZMYM1, RMND1, RAG1, TBC1D31, ARV1, FANCM,
ZNF251, POLI, RFC5, METTL17, DNMT3B, GOPC, DSN1, MRS2, RNF170, LRRC40, AFG1L, NPRL2, MTRES1, ZNF181, DNAJC19, ANGEL2, CCDC14, ALG10B, ZMYM6, SEC22A, ZNF775, INTS2, TMEM126B, CIAO2A, SIRT5,
DNAAF10, RAD17, AP4B1, NFS1, C2orf68, COQ5, UPF3A, SLC35A1, C6orf136, TFB1M, MTRF1, ZNF530, VDAC3, PUS7L, FDXACB1, MISO1, NSUN3, DYNC2LI1, ZNF43, COX18, INIP, RAD54B, VPS50, C5orf63, PIGB,
C2CD5, AADAT, ZNF175, TRAM1L1, MCEE, SKP2, SMIM8, ZNF284, MRPL16, ERMARD, TIMM21, ACBD6, LPXN, CEP57L1, RAD51D, FASTKD3, POU2AF3, MECR, RCBTB2, IFI27L1, ZFP14, COX11, KBTBD3, FOXRED1, CEP43,
C12orf60, SLC25A40, ANAPC4

Transcription factor: ZNF684 (zinc finger protein 684)
